Organism: Homo sapiens
Source: Harmonizome dataset TISSUES Text-mining Tissue Protein Expression Evidence Scores
Set type: tissue
Association: protein-tissue associations from automated text-mining of biomedical literature
Measurement: association by text-mining

Genes (101):
- ASMT (acetylserotonin O-methyltransferase)
- HGS (hepatocyte growth factor-regulated tyrosine kinase substrate)
- ALAS1 (5'-aminolevulinate synthase 1)
- DIO2 (iodothyronine deiodinase 2)
- CD79A (CD79a molecule)
- ACADSB (acyl-CoA dehydrogenase short/branched chain)
- HGSNAT (heparan-alpha-glucosaminide N-acetyltransferase)
- GNPAT (glyceronephosphate O-acyltransferase)
- HMBS (hydroxymethylbilane synthase)
- FECH (ferrochelatase)
- AR (androgen receptor)
- PNLIPRP1 (pancreatic lipase related protein 1)
- FYRD1 (FYRN and FYRC domains INO80 complex interactor 1)
- AMT (aminomethyltransferase)
- DBI (diazepam binding inhibitor, acyl-CoA binding protein)
- ACOX3 (acyl-CoA oxidase 3, pristanoyl)
- ALAS2 (5'-aminolevulinate synthase 2)
- GSR (glutathione-disulfide reductase)
- SELENOI (selenoprotein I)
- B4GALNT2 (beta-1,4-N-acetyl-galactosaminyltransferase 2 (SID blood group))
- UCP3 (uncoupling protein 3)
- OSR2 (odd-skipped related transciption factor 2)
- CEPT1 (choline/ethanolamine phosphotransferase 1)
- FGF10 (fibroblast growth factor 10)
- HRAS (HRas proto-oncogene, GTPase)
- HDX (highly divergent homeobox)
- CETN2 (centrin 2)
- AOX1 (aldehyde oxidase 1)
- GPAM (glycerol-3-phosphate acyltransferase, mitochondrial)
- SCD5 (stearoyl-CoA desaturase 5)
- PLAAT4 (phospholipase A and acyltransferase 4)
- SRD5A1 (steroid 5 alpha-reductase 1)
- CPOX (coproporphyrinogen oxidase)
- RARS1 (arginyl-tRNA synthetase 1)
- ERV3-1 (endogenous retrovirus group 3 member 1, envelope)
- CAT (catalase)
- HGD (homogentisate 1,2-dioxygenase)
- ACHE (acetylcholinesterase (Yt blood group))
- PIGR (polymeric immunoglobulin receptor)
- NPAS2 (neuronal PAS domain protein 2)
- CREM (cAMP responsive element modulator)
- CHKB (choline kinase beta)
- GJB3 (gap junction protein beta 3)
- DDO (D-aspartate oxidase)
- PHF20 (PHD finger protein 20)
- GAMT (guanidinoacetate N-methyltransferase)
- CA2 (carbonic anhydrase 2)
- MC5R (melanocortin 5 receptor)
- ESCO2 (establishment of sister chromatid cohesion N-acetyltransferase 2)
- PRP4K (pre-mRNA processing factor kinase PRP4K)
- TLK1 (tousled like kinase 1)
- RGMB (repulsive guidance molecule BMP co-receptor b)
- KRT12 (keratin 12)
- ALAD (aminolevulinate dehydratase)
- STK4 (serine/threonine kinase 4)
- IL4I1 (interleukin 4 induced 1)
- MAP4K5 (mitogen-activated protein kinase kinase kinase kinase 5)
- PRKD3 (protein kinase D3)
- ABCG2 (ATP binding cassette subfamily G member 2 (JR blood group))
- PLK4 (polo like kinase 4)
- SOD2 (superoxide dismutase 2)
- SRD5A2 (steroid 5 alpha-reductase 2)
- ACOT1 (acyl-CoA thioesterase 1)
- PPP3R1 (protein phosphatase 3 regulatory subunit B, alpha)
- LPO (lactoperoxidase)
- TG (thyroglobulin)
- SCGB1A1 (secretoglobin family 1A member 1)
- SST (somatostatin)
- ACP2 (acid phosphatase 2, lysosomal)
- ACOX1 (acyl-CoA oxidase 1)
- FOXD3 (forkhead box D3)
- HPD (4-hydroxyphenylpyruvate dioxygenase)
- UROD (uroporphyrinogen decarboxylase)
- CRYAA (crystallin alpha A)
- PSAP (prosaposin)
- CD4 (CD4 molecule)
- TPH1 (tryptophan hydroxylase 1)
- MARK2 (microtubule affinity regulating kinase 2)
- CRY2 (cryptochrome circadian regulator 2)
- CPT1A (carnitine palmitoyltransferase 1A)
- ACACA (acetyl-CoA carboxylase alpha)
- CTSH (cathepsin H)
- LYZ (lysozyme)
- AGPS (alkylglycerone phosphate synthase)
- SMUG1 (single-strand-selective monofunctional uracil-DNA glycosylase 1)
- PPP1R14A (protein phosphatase 1 regulatory inhibitor subunit 14A)
- FDPS (farnesyl diphosphate synthase)
- GUSB (glucuronidase beta)
- SLC16A4 (solute carrier family 16 member 4)
- THRSP (thyroid hormone responsive)
- ACP3 (acid phosphatase 3)
- TCF4 (transcription factor 4)
- DYRK1A (dual specificity tyrosine phosphorylation regulated kinase 1A)
- RASA1 (RAS p21 protein activator 1)
- KRT1 (keratin 1)
- CA13 (carbonic anhydrase 13)
- EIF4G2 (eukaryotic translation initiation factor 4 gamma 2)
- ZHX2 (zinc fingers and homeoboxes 2)
- AMACR (alpha-methylacyl-CoA racemase)
- CYP2E1 (cytochrome P450 family 2 subfamily E member 1)
- CRY1 (cryptochrome circadian regulator 1)

Gene set: harderian gland
An accessory lacrimal gland on the inner side of the orbit in reptiles and birds but usually degenerate in mammals. (BRENDA Tissue and Enzyme Source Ontology, BTO_0000557)
